ut4
Caenorhabditis elegans, Alliance of Genome Resources curated wild-type expression

uterine toroidal epithelial cell.

Identifier: WBbt:0006788
Parent terms: is a uterine toroidal epithelial cell

Genes expressed here (5):
- ina-1 (Integrin alpha ina-1): (L4-adult lethargus Ce, in situ reporter) PMID:32550338; (L4.4 larva Ce, in situ reporter) PMID:32550338
- cdh-3 (Cadherin-3): (Nematoda Life Stage, in situ reporter) PMID:9012534
- sca-1 (Calcium-transporting ATPase): (Nematoda Life Stage, in situ reporter) PMID:11559701
- aff-1 (Cell fusion protein aff-1): (Nematoda Life Stage, in situ reporter) PMID:17488621
- itr-1 (Inositol 1,4,5-trisphosphate receptor itr-1): (Nematoda Life Stage, in situ reporter) PMID:10499793
